TG(18:1(9Z)/20:4(8Z,11Z,14Z,17Z)/18:3(6Z,9Z,12Z))
Homo sapiens, Harmonizome dataset HMDB Metabolites of Enzymes

Link: http://www.hmdb.ca/metabolites/HMDB50207
Set type: metabolite
Association: protein-metabolite associations by manual literature curation
Measurement: association by literature curation

Genes (34):
MTTP, SLC27A1, LIPC, CPT1B, LPL, P4HB, APOA1, MOGAT2, MOGAT1, PNLIPRP2, CPT1A, APOE, CD36, CES1, PLB1, DGAT1, PNLIPRP1, CPT2, LIPA, LIPE, CEL, LIPG, MGLL, LIPF, MOGAT3,
PNLIP, CETP, APOB, PNPLA4, APOA4, APOC3, PNPLA3, APOA5, DGAT2
